RAB9B (Homo sapiens): relations recorded in curated interaction databases

RAB9B interacts with ASPRV1 (IntAct/BioGRID) [PMID 26186194, 28514442]; BAG6 (BioGRID) [PMID 30804014]; CALHM4 (BioGRID) [PMID 33961781]; CDSN (BioGRID) [PMID 33961781]; CHM (IntAct/BioGRID) [PMID 26186194, 28514442, 33961781]; CHML (IntAct/BioGRID) [PMID 26186194, 28514442, 33961781]; CPA4 (IntAct/BioGRID) [PMID 26186194, 28514442, 33961781]; DSG4 (BioGRID) [PMID 33961781]; FBXL6 (BioGRID) [PMID 32576198]; HAL (IntAct/BioGRID) [PMID 26186194, 28514442, 33961781]; KIF14 (BioGRID) [PMID 31586073]; PACC1 (IntAct/BioGRID) [PMID 28514442, 33961781]; PHACTR4 (IntAct/BioGRID) [PMID 26186194, 28514442, 33961781]; POF1B (IntAct/BioGRID) [PMID 28514442]; PRPH2 (BioGRID) [PMID 33961781]; RABGGTA (IntAct/BioGRID) [PMID 26186194, 28514442, 33961781]; RABGGTB (IntAct/BioGRID) [PMID 26186194, 28514442]; RHOBTB3 (IntAct) [PMID 19490898]; RUSF1 (BioGRID) [PMID 33961781]; S100A3 (BioGRID) [PMID 33961781]; SBSN (BioGRID) [PMID 33961781]; SELENBP1 (BioGRID) [PMID 33961781]; SERPINB5 (BioGRID) [PMID 26186194]; SGSM2 (BioGRID) [PMID 21808068]; VSIG8 (BioGRID) [PMID 33961781].